# g-carboxyglutamic acid

Organism: Homo sapiens
Source: DSigDB
Evidence: text mining of abstracts

Genes named with it (1):
- CEACAM1 (CEA cell adhesion molecule 1): PMID 20567965, 24896339, 22350212, 23774916, 23774916, 21456505
